cellular response to unfolded protein (GO:0034620)
Drosophila melanogaster, FlyEnrichr library GO Biological Process 2018

Set type: genes annotated to a Gene Ontology biological process

Genes (16):
- Hsp68 (Heat shock protein 68)
- Hsc70-4 (Heat shock protein 70 cognate 4)
- Hsp70Ab (Heat shock protein 70 Ab)
- Hsc70-5 (Heat shock protein 70 cognate 5)
- Hsp70Aa (Heat shock protein 70 Aa)
- Hsc70-3 (Heat shock protein 70 cognate 3)
- Spp (Signal peptide peptidase)
- Gba1a (Glucocerebrosidase 1a)
- Gba1b (Glucocerebrosidase 1b)
- Hsc70-1 (Heat shock protein 70 cognate 1)
- Hsc70-2 (Heat shock protein 70 cognate 2)
- Trap1 (Trap1)
- Hsp70Bbb (Heat shock protein 70 Bbb)
- Hsp70Ba (Heat shock protein 70 Ba)
- Hsp70Bb (Heat shock protein 70 Bb)
- Hsp70Bc (Heat shock protein 70 Bc)
